Organism: Homo sapiens
Source: Human Phenotype Ontology gene annotations

Genes with this phenotype in their diseases (2):
- ABCC6 (ATP binding cassette subfamily C member 6): Generalized arterial calcification of infancy (ORPHA:51608, occasional)
- ENPP1 (ectonucleotide pyrophosphatase/phosphodiesterase 1): Generalized arterial calcification of infancy (ORPHA:51608, occasional)

Phenotype: Stippled calcification of the shoulder
Identifier: HP:0003836
Parent terms: is a Abnormal shoulder morphology
